Organism: Homo sapiens
Source: PathWhiz, Enrichment Map gene sets

Genes (8):
HRH1 PLCB1 GNB1 NFKB1 PRKCB GNAQ GNG2 ITPR1

Pathway: Phenindamine H1-Antihistamine Action
Identifier: PW062141
